Phenotype: postoptic commissure
Species: Danio rerio
Database: ZFIN single-gene phenotypes, by affected structure or process
Identifier: ZFA:0000059
Synonyms: POC; post optic commissure; post-optic commissure
Parent terms: is a diencephalic white matter
Child terms with annotated genes: tract of the postoptic commissure (2)
Aspect: zebrafish anatomy

Genes whose perturbation gives this phenotype (38):
- abhd11 (abhydrolase domain containing 11): (defasciculated) abhd11<hi3305Tg/hi3305Tg> (AB/TU) ZDB-PUB-100910-14; (astrocyte mislocalised) abhd11<hi3305Tg/hi3305Tg> (AB/TU) ZDB-PUB-100910-14; (morphology) abhd11<hi3305Tg/hi3305Tg> (AB/TU) ZDB-PUB-100910-14
- agrp (agouti related neuropeptide): (absent) agrp<vu623/vu623> ZDB-PUB-190611-2
- apc (APC regulator of WNT signaling pathway): (morphology) apc<zf134/zf134> ZDB-PUB-090319-17
- aus: (defasciculated) aus<t294> ZDB-PUB-990507-9; (immature) aus<t294> ZDB-PUB-990507-9
- axin1 (axin 1): (aplastic) axin1<tm13/tm13> ZDB-PUB-970210-16
- boc (BOC cell adhesion associated, oncogene regulated): (aplastic) boc<ty54z/ty54z> ZDB-PUB-970210-35; (absent) boc<ty54z/ty54z> ZDB-PUB-101201-47
- cdh2 (cadherin 2, type 1, N-cadherin (neuronal)): (defasciculated) cdh2<hi3644Tg/hi3644Tg> (AB/TU) ZDB-PUB-100910-14; (commissural neuron axon guidance disrupted) cdh2<hi3644Tg/hi3644Tg> (AB/TU) ZDB-PUB-100910-14
- csnk1a1 (casein kinase 1, alpha 1): (astrocyte mislocalised) csnk1a1<hi2069Tg/hi2069Tg> (AB/TU) ZDB-PUB-100910-14; (morphology) csnk1a1<hi2069Tg/hi2069Tg> (AB/TU) ZDB-PUB-100910-14
- dpysl2b (dihydropyrimidinase like 2b): (axon spatial pattern) RW + MO3-dpysl2b ZDB-PUB-220806-6; (axon spatial pattern) RW + MO3-dpysl2b ZDB-PUB-240604-8; (posterior commissure morphogenesis decreased process quality) RW + MO3-dpysl2b ZDB-PUB-240604-8; 3 more
- dpysl3 (dihydropyrimidinase like 3): (axon decreased distribution) RW + MO1-dpysl3 ZDB-PUB-220806-6; (axon decreased distribution) RW + MO2-dpysl3 ZDB-PUB-220806-6; (axon decreased distribution) dpysl3<wa41/wa41> (RW) ZDB-PUB-220806-6; 3 more
- esco2 (establishment of sister chromatid cohesion N-acetyltransferase 2): (astrocyte mislocalised) esco2<hi2865Tg/hi2865Tg> (AB/TU) ZDB-PUB-100910-14; (morphology) esco2<hi2865Tg/hi2865Tg> (AB/TU) ZDB-PUB-100910-14; (defasciculated) esco2<hi2865Tg/hi2865Tg> (AB/TU) ZDB-PUB-100910-14
- gli1 (GLI family zinc finger 1): (aplastic) gli1<tm276b/tm276b> ZDB-PUB-970210-35; (aplastic) gli1<ts269/ts269> ZDB-PUB-970210-35; (aplastic) gli1<te370a/te370a> ZDB-PUB-970210-35
- gli2a (GLI family zinc finger 2a): (absent) gli2a<ty119/ty119> ZDB-PUB-990302-44
- gnl3 (G protein nucleolar 3): (morphology) gnl3<hi299Tg/hi299Tg> (AB/TU) ZDB-PUB-100910-14; (astrocyte mislocalised) gnl3<hi299Tg/hi299Tg> (AB/TU) ZDB-PUB-100910-14
- hnf1ba (HNF1 homeobox Ba): (commissural neuron axon guidance disrupted) hnf1ba<hi1843Tg/hi1843Tg> (AB/TU) ZDB-PUB-100910-14; (defasciculated) hnf1ba<hi1843Tg/hi1843Tg> (AB/TU) ZDB-PUB-100910-14
- klc1a (kinesin light chain 1a): (posterior commissure morphogenesis decreased process quality) RW + MO1-klc1a ZDB-PUB-240604-8; (axon spatial pattern) RW + MO1-klc1a ZDB-PUB-240604-8
- lamb1a (laminin subunit beta 1a): (defasciculated) lamb1a<hi1297Tg/hi1297Tg> (AB/TU) ZDB-PUB-100910-14; (decreased size) lamb1a<hi1297Tg/hi1297Tg> (AB/TU) ZDB-PUB-100910-14; (has fewer parts of type astrocyte) lamb1a<hi1297Tg/hi1297Tg> (AB/TU) ZDB-PUB-100910-14; 2 more
- lhx2b (LIM homeobox 2b): (aplastic) lhx2b<tv42z/tv42z> ZDB-PUB-970210-35
- lrrk2 (leucine-rich repeat kinase 2): (increased amount) AB + MO3-lrrk2 ZDB-PUB-160608-2
- mak16 (MAK16 homolog (S. cerevisiae)): (commissural neuron axon guidance disrupted) mak16<hi1055aTg/hi1055aTg> (AB/TU) ZDB-PUB-100910-14; (astrocyte mislocalised) mak16<hi1055aTg/hi1055aTg> (AB/TU) ZDB-PUB-100910-14; (morphology) mak16<hi1055aTg/hi1055aTg> (AB/TU) ZDB-PUB-100910-14; 1 more
- mib1 (MIB E3 ubiquitin protein ligase 1): (commissural neuron axon guidance disrupted) mib1<hi904Tg/hi904Tg> (AB/TU) ZDB-PUB-100910-14; (astrocyte mislocalised) mib1<hi904Tg/hi904Tg> (AB/TU) ZDB-PUB-100910-14; (has fewer parts of type astrocyte) mib1<hi904Tg/hi904Tg> (AB/TU) ZDB-PUB-100910-14; 1 more
- nrp1a (neuropilin 1a): (axon decreased distribution) RW + MO2-nrp1a ZDB-PUB-220806-6; (axon spatial pattern) RW + MO2-nrp1a ZDB-PUB-220806-6
- pals1a (protein associated with LIN7 1, MAGUK p55 family member a): (astrocyte mislocalised) pals1a<hi2226Tg/hi2226Tg> (AB/TU) ZDB-PUB-100910-14; (morphology) pals1a<hi2226Tg/hi2226Tg> (AB/TU) ZDB-PUB-100910-14; (defasciculated) pals1a<hi2226Tg/hi2226Tg> (AB/TU) ZDB-PUB-100910-14
- pes1 (pescadillo ribosomal biogenesis factor 1): (astrocyte mislocalised) pes<hi2Tg/hi2Tg> (AB/TU) ZDB-PUB-100910-14; (morphology) pes<hi2Tg/hi2Tg> (AB/TU) ZDB-PUB-100910-14
- polr1f (RNA polymerase I subunit F): (commissural neuron axon guidance disrupted) polr1f<hi2573aTg/hi2573aTg> (AB/TU) ZDB-PUB-100910-14; (astrocyte mislocalised) polr1f<hi2573aTg/hi2573aTg> (AB/TU) ZDB-PUB-100910-14; (has fewer parts of type astrocyte) polr1f<hi2573aTg/hi2573aTg> (AB/TU) ZDB-PUB-100910-14; 1 more
- pou5f3 (POU domain, class 5, transcription factor 3): (defasciculated) pou5f3<hi349Tg/hi349Tg> (AB/TU) ZDB-PUB-100910-14; (morphology) pou5f3<hi349Tg/hi349Tg> (AB/TU) ZDB-PUB-100910-14; (astrocyte mislocalised) pou5f3<hi349Tg/hi349Tg> (AB/TU) ZDB-PUB-100910-14
- ppp1r12a (protein phosphatase 1, regulatory subunit 12A): (defasciculated) ppp1r12a<hi2653Tg/hi2653Tg> (AB/TU) ZDB-PUB-100910-14; (morphology) ppp1r12a<hi2653Tg/hi2653Tg> (AB/TU) ZDB-PUB-100910-14; (astrocyte mislocalised) ppp1r12a<hi2653Tg/hi2653Tg> (AB/TU) ZDB-PUB-100910-14; 1 more
- robo1 (roundabout, axon guidance receptor, homolog 1 (Drosophila)): (increased width) WT + MO2-robo1 ZDB-PUB-071210-39
- robo2 (roundabout, axon guidance receptor, homolog 2 (Drosophila)): (decreased width) WT + MO2-robo2 ZDB-PUB-071210-39
- robo3 (roundabout, axon guidance receptor, homolog 3 (Drosophila)): (decreased width) WT + MO3-robo3 + MO4-robo3 ZDB-PUB-071210-39; (increased width) WT + MO3-robo3 ZDB-PUB-071210-39
- sfpq (splicing factor proline/glutamine-rich): (astrocyte mislocalised) sfpq<hi1779Tg/hi1779Tg> (AB/TU) ZDB-PUB-100910-14; (morphology) sfpq<hi1779Tg/hi1779Tg> (AB/TU) ZDB-PUB-100910-14
- slbp (stem-loop histone mRNA binding protein): (decreased size) WT + MO1-slbp ZDB-PUB-190130-16; (morphology) WT + MO1-slbp ZDB-PUB-190130-16; (decreased size) slbp<ty77e/ty77e> ZDB-PUB-190130-16; 5 more
- slit1a (slit homolog 1a (Drosophila)): (decreased width) WT + MO3-slit1a ZDB-PUB-071210-39
- smo (smoothened, frizzled class receptor): (absent) smo<b641/b641> (AB) ZDB-PUB-010927-3; (astrocyte mislocalised) smo<hi229Tg/hi229Tg> (AB/TU) ZDB-PUB-100910-14; (morphology) smo<hi229Tg/hi229Tg> (AB/TU) ZDB-PUB-100910-14; 2 more
- utp11 (UTP11 small subunit processome component): (has fewer parts of type astrocyte) utp11<hi2937Tg/hi2937Tg> (AB/TU) ZDB-PUB-100910-14; (astrocyte mislocalised) utp11<hi2937Tg/hi2937Tg> (AB/TU) ZDB-PUB-100910-14; (commissural neuron axon guidance disrupted) utp11<hi2937Tg/hi2937Tg> (AB/TU) ZDB-PUB-100910-14
- vwc2 (von Willebrand factor C domain containing 2): (central nervous system projection neuron axonogenesis decreased occurrence) WT + MO1-vwc2 ZDB-PUB-170428-4
- wnt5b (wingless-type MMTV integration site family, member 5b): (commissural neuron axon guidance disrupted) wnt5b<hi1780bTg/hi1780bTg> (AB/TU) ZDB-PUB-100910-14; (morphology) wnt5b<hi1780bTg/hi1780bTg> (AB/TU) ZDB-PUB-100910-14; (astrocyte mislocalised) wnt5b<hi1780bTg/hi1780bTg> (AB/TU) ZDB-PUB-100910-14; 1 more
- wnt8b (wingless-type MMTV integration site family, member 8b): (commissural neuron axon guidance decreased process quality) WT + MO2-wnt8b ZDB-PUB-130312-5; (medial region has fewer parts of type glial cell (sensu Vertebrata)) WT + MO2-wnt8b ZDB-PUB-130312-5; (has fewer parts of type postoptic commissure axon) WT + MO2-wnt8b ZDB-PUB-130312-5; 1 more
